# rno-miR-5132-5p

Organism: Rattus norvegicus
Source: miRDB v6.0
Method: targets predicted by MirTarget, scored from 50 to 100; a score above 80 is most likely real

Predicted targets, score 80 to 90 (16):
- Abce1 (ATP binding cassette subfamily E member 1)
- Camta2 (calmodulin binding transcription activator 2)
- Ccdc97 (coiled-coil domain containing 97)
- Celf2 (CUGBP, Elav-like family member 2)
- Cmtm3 (CKLF-like MARVEL transmembrane domain containing 3)
- Dab2ip (DAB2 interacting protein)
- Gfpt2 (glutamine-fructose-6-phosphate transaminase 2)
- Gtpbp2 (GTP binding protein 2)
- Hrh3 (histamine receptor H3)
- Mylk2 (myosin light chain kinase 2)
- Ppp1r10 (protein phosphatase 1, regulatory subunit 10)
- Ptprf (protein tyrosine phosphatase, receptor type, F)
- Snx1 (sorting nexin 1)
- Ssh3 (slingshot protein phosphatase 3)
- Stac2 (SH3 and cysteine rich domain 2)
- Zfp609 (zinc finger protein 609)

Predicted targets, score 90 to 100 (8):
- Angptl8 (angiopoietin-like 8)
- Degs2 (delta(4)-desaturase, sphingolipid 2)
- Fgd1 (FYVE, RhoGEF and PH domain containing 1)
- Ifi30 (IFI30, lysosomal thiol reductase)
- Pitpnm2 (phosphatidylinositol transfer protein, membrane-associated 2)
- Prkca (protein kinase C, alpha)
- Sorcs2 (sortilin-related VPS10 domain containing receptor 2)
- Tac4 (tachykinin precursor 4)
